# Linc8087

Organism: Homo sapiens
Source: LncTarD

Positively regulated targets (3):
- FAT1 (FAT atypical cadherin 1): Non-small cell lung cancer, transcriptional regulation, cell migration(-);cell invasion(-); PMID 34391179
- CST7 (cystatin F): Non-small cell lung cancer, transcriptional regulation, cell migration(-);cell invasion(-); PMID 34391179
- COL4A2 (collagen type IV alpha 2 chain): Non-small cell lung cancer, transcriptional regulation, cell migration(-);cell invasion(-); PMID 34391179

Negatively regulated targets (1):
- SERPINE1 (serpin family E member 1): Non-small cell lung cancer, transcriptional regulation, cell migration(-);cell invasion(-); PMID 34391179
